Structure: lymphatic vessel
Species: Mus musculus
Database: Alliance of Genome Resources curated wild-type expression
Identifier: EMAPA:35532
Parent terms: is a vascular element; part of lymphatic system
Child terms with annotated genes: lymphatic vessel endothelium (14); lymphatic vessel tunica intima (14); lymphatic vessel tunica media (2)
Aspect: anatomical structure

Genes expressed here (23):
- Foxc2 (forkhead box C2): (TS26, immunohistochemistry) PMID:32182215
- Apob (apolipoprotein B): (TS27, immunohistochemistry) PMID:17983586
- Angpt2 (angiopoietin 2): (TS24, immunohistochemistry) PMID:18836739; (TS26, immunohistochemistry) PMID:18836739
- Golim4 (golgi integral membrane protein 4): (TS22, immunohistochemistry) PMID:32182215
- Abcf1 (ATP-binding cassette, sub-family F member 1): (TS28, knock-in reporter) PMID:28542262
- Itga9 (integrin alpha 9): (TS28, immunohistochemistry) PMID:26319580
- Adgre1 (adhesion G protein-coupled receptor E1): (TS22, immunohistochemistry) PMID:18430230
- Acta2 (actin alpha 2, smooth muscle, aorta): (TS28, immunohistochemistry) PMID:18816838
- Ror2 (receptor tyrosine kinase-like orphan receptor 2): (TS28, immunohistochemistry) PMID:23850867
- Wnt5a (WNT family member 5A): (TS26, immunohistochemistry) PMID:23850867
- Mrc1 (mannose receptor, C type 1): (TS28, immunohistochemistry) PMID:9560474
- Pdpn (podoplanin): (TS22, immunohistochemistry) PMID:35628521; (TS28, immunohistochemistry) PMID:23850867; 2 more
- Tek (TEK receptor tyrosine kinase): (TS28, immunohistochemistry) PMID:24764452
- Pecam1 (platelet/endothelial cell adhesion molecule 1): (TS26, immunohistochemistry) PMID:23850867; (TS26, immunohistochemistry) PMID:26079578; 4 more
- Lama5 (laminin, alpha 5): (TS26, immunohistochemistry) PMID:32182215
- Ephb4 (Eph receptor B4): (TS28, knock-in reporter) PMID:23649798; (TS23, knock-in reporter) PMID:23649798
- Cdh5 (cadherin 5): (TS22, immunohistochemistry) PMID:32182215
- Nrp2 (neuropilin 2): (TS22, immunohistochemistry) PMID:32182215; (TS22, immunohistochemistry) PMID:34174014
- Prox1 (prospero homeobox 1): (TS27, immunohistochemistry) PMID:27623309; (TS23, knock-in reporter) PMID:10499794; 8 more
- Erg (ETS transcription factor): (TS28, immunohistochemistry) PMID:21060730
- Lyve1 (lymphatic vessel endothelial hyaluronan receptor 1): (TS28, immunohistochemistry) PMID:23649798; (TS28, immunohistochemistry) PMID:22025255; 21 more
- Flt4 (FMS-like tyrosine kinase 4): (TS28, knock-in reporter) PMID:20439428; (TS27, knock-in reporter) PMID:9794766; 3 more
- Itgam (integrin alpha M): (TS22, immunohistochemistry) PMID:18430230

Further genes annotated to more specific terms (7):
Ehd2, Gata2, Ifit1, Il7, Myh11, Nfatc1, Plxna1
